Organism: Homo sapiens
Source: Enrichr library HuBMAP ASCTplusB augmented 2022
Set type: marker genes of a cell type
Resource: https://hubmapconsortium.github.io/ccf-asct-reporter/

Genes (104):
AC226119.4 ADAM12 ADAMTSL4 ALDH3B2 ALPP ANKRD33 AP1M2 ARHGEF5 ARID3B BCAR3 CAPN6 CASTOR1 CD200 CGA CGB3 CGB5 CGB8 CHPF CLDN4 CRYBG2 CSH1 CSH2 CTC-479C5.6 CYP11A1 DACT2
DERL3 DUSP5 EBI3 EFHD1 EFNB1 ELMO3 ENDOU EPAS1 ERVV-1 ESAM FOLR1 FOXO4 FURIN FXYD3 FZD10 GDF15 GH2 GRB7 GUCA2A H2BC21 HES2 HSD11B2 HSPB8 INHA ITGB4
ITPKC JUP KCNK5 KISS1 KRT7 LGALS13 LGALS14 LRRC32 MAGEA8 MMP15 NEURL1 NIBAN2 NME2P1 NOS3 OLAH PGF PKP3 PLAC1 PLEKHG6 PLXNB1 PPY2P PRKCZ PRSS8 PSCA PSG1
PSG10P PSG3 PSG4 PSG5 PSG7 PSG8 PSG9 PWWP2B S100P SCNN1B SEMA7A SIN3B SLC29A3 SLC30A2 SLC44A2 SLC6A2 SLC7A4 SLC9A1 SMIM5 SPINT1 ST3GAL4 TINAGL1 TREML2 TRIM40 UNC13D
VGLL1 XAGE3 XKRX ZNF750

Set: Syncytiotrophoblast cell - Placenta
